# ZNF418 (zinc finger protein 418)

Organism: Homo sapiens
Source: ChEA3 tissue library, retina
Content: genes co-expressed with the factor in samples of this tissue

Co-expressed genes (300):
WNK3, ZNF577, ZNF780B, ZNF880, GPRASP3, ZNF136, LRRC49, ZNF709, BRWD1, PAK3, AC074141.3, ZNF253, PEG3, GPM6B, INTS6L, ZIM2, DYRK1A, CECR2, ZFP14, ZNF737, NEXMIF, ZNF606, SOCS7, ZNF776, PEX1,
ZNF536, CHD6, BCLAF3, POLI, TIAM1, ZNF491, ZNF254, ZNF594, NLGN4X, HSDL1, AMY2B, DOP1A, PIAS1, LETM1P2, ZIK1, PAK5, MSI2, PPM1E, ZNF420, PCYT1B, PCMTD2, ZNF302, ZNF841, ZNF772, ZFP30,
MYT1, TARS3, ZNF417, ELF2, TENM1, ZNF844, ANKRD46, ITSN1, ZNF439, KCTD15, ZNF181, HUNK, ICA1L, ZNF160, TTBK2, NAP1L3, EPB41L5, TMEM220, ZNF543, HEATR5B, SLC12A6, AGO4, ZNF24, RAB39B, MINDY2,
PRPSAP2, RPS6KA6, UNC79, TADA2A, ATRX, TRPV1, ABAT, NHS, ZNF135, TXNDC16, CELF4, ZFP28, DMXL2, ZNF649, RHBDL3, ZNF134, ANKRD12, KIF3A, FAM161A, PNMA8A, MTURN, USP16, RGS16, ZNF540, HERC1,
ZNF700, TRIB2, VSTM2B, ZNF624, GPRASP2, ESRRG, EPB41, CLASP2, PPFIA2, BRD10, ATXN7L3B, RHOT1, ZNF441, BTBD3, ZNF609, IGSF11, ZNF528, CNTNAP4, KDM3B, CFAP91, ZNF329, BRWD3, RUFY3, ZNF432, CHD9,
OFD1, TCEAL7, DIPK1C, SUZ12P1, NAB1, ZNF763, MORC3, ZNF43, FAM133A, TTC3, HMGN1, ZDHHC8BP, TMX4, TMOD2, CADM2, STAG2, GPRASP1, ZNF578, KDM6A, EML1, KHDRBS2, TRMT9B, FBXO3, AKAP7, KIFAP3,
CRKL, ZNF671, PRKACB, ZNF75D, BSPH1, GRIA1, SDHAP1, EML5, ZNF610, DSCAM, DPY19L2P2, LRRC37B, CBFA2T2, ZNF549, OLFM3, PTPRT, SSX2IP, RNF144A, KIAA0232, ZNF518A, CARF, MAGEE2, CDH20, CCDC191, PPP1R16B,
ZNF529, MGAT3, ZNF91, VEZF1, RSBN1L, RSBN1, CADM1, ZNF256, HTATSF1, CTD-3018O17.5, LRRC37A2, FAM219B, CASP8AP2, AFTPH, CA10, HFM1, SUGP2, SPON1, TTLL7, QRICH2, TRIM36, ATCAY, GTF2IRD2B, CD47, TLK2,
CCDC146, GABRB3, ADCY1, HACE1, ZNF229, ZNF568, CNTN4, ANP32A, STRBP, ZNF781, KIF21A, RABEP1, MAP2, SLAIN1, ZNF516, KIF1B, CDH7, GKAP1, C17orf75, RP11-849F2.7, PCCA, CCSAP, RRN3P1, ZNF573, GDAP1,
KIDINS220, DENND4A, KDM5B, GRB10, KCTD7, PJA1, RALGPS1, ZNF382, ZNF14, YPEL2, DLG2, NRIP1, SEPTIN6, ZBTB34, VASH1, GPBP1, FSD1L, BACH1, RSF1, C1QTNF3, EPM2AIP1, ZNF790, DZIP3, GLCE, OTUD7A,
PLEKHM3, MAP3K4, ZNF350, TMCC1, WDR17, EPHA3, INPP5F, ADARB1, ZNF555, ZNF415, PTGR3, ASTN1, ARHGEF9, MARK1, PCDH11X, ULK2, ABCA5, ZSWIM5, EZH1, DCLK1, PPM1A, RGS8, ZSCAN29, TTYH1, TCP11X2,
DOK6, ZNF569, CAMSAP1, PDIK1L, AC074141.1, ZNF154, ZNF25, ZNF514, PHLPP1, FAM168A, CSPP1, CFAP47, RBM39, DDX6, BMAL1, ZFP3, ZNF821, ARK2C, ZNF586, MOSMO, SAXO6, PFKM, CHD2, BBIP1, ZNF337
